# utilization of carbon source: decreased (sodium acetate)

Organism: Saccharomyces cerevisiae S288C
Source: Saccharomyces Genome Database phenotype annotations

Genes whose perturbation gives this phenotype (1):
- NUT1 (Nut1p): null, classical genetics, nonfermentable carbon source PMID:19057509

Parent terms: is a utilization of carbon source: decreased
